Organism: Caenorhabditis elegans
Source: Gene Ontology annotations
Aspect: molecular function
Evidence codes: IDA direct assay

Genes annotated directly (1):
- lbp-8 (Fatty acid-binding protein homolog 8): enables, IDA PMID:25554789

Further genes annotated to more specific terms (1):
far-7

GO term: long-chain fatty acid binding
Binding to a long-chain fatty acid. A long-chain fatty acid has an aliphatic tail containing 13 to 22 carbons.
Identifier: GO:0036041
Synonyms: long chain fatty acid binding
Parent terms: is a fatty acid binding
Child terms with annotated genes: oleic acid binding (2)
